MAST4 IDG kinase ARCHS4 coexpression
Homo sapiens, Enrichr library ARCHS4 IDG Coexp

Set type: genes whose expression correlates most with the named gene across public RNA-seq samples
Resource: http://amp.pharm.mssm.edu/archs4

Genes (299):
AAK1 ABCA9 ABLIM1 AC000367.1 AC006509.7 AC008132.13 AC073055.2 AC073065.3 ACOT11 ADAMTSL3 ALG14 AMFR ANK3 APOBEC3D APOOL ARHGEF12 ARHGEF26 ARID3A ARIH1 ASPA ASTN2 ATAD3C AVL9 BCDIN3D BMPR1B
BPNT1 BTBD7P1 BTN3A2 C10orf67 C2orf92 C4orf36 CA13 CA5A CACNA1A CACNA1D CADM1 CARMIL1 CCDC170 CCNI2 CDKL1 CDKL5 CEP43 CHMP3 CHST12 CHST5 CICP27 CLIP1 CMB9-22P13.1 CNKSR3 CNNM2
CNOT6L CNR2 COA8 CPEB1 CRPPA CTD-2299E8.1 CTD-2521M24.4 CYP3A5 DCUN1D3 DENND2C DIPK2B DMAC2L DNAL1 DNASE1 DPP6 ELAPOR1 EML6 EMP2 EMX2 ERCC4 ERG EXPH5 FADS3 FAM107A FAM124A
FAM184B FAM228B FFAR4 FKBP9P1 FOXP1 FRK FSD2 GBP1P1 GCM1 GFOD1 GJD2 GMFB GNRHR2 GPLD1 GPM6A GPR35 GSDMA GSTO2 GTF2H5 GTF2IP13 GTF2IP7 H4C15 HCAR1 HEPACAM HMGN1P14
HNRNPA1P40 HNRNPA1P54 HOMER2 HOOK3 HS3ST1 HTATSF1P1 HYCC2 IBA57 ICA1 IQCN IRF2BPL KB-1980E6.2 KCNE4 KCNG4 KCNJ2 KCNJ3 KCTD19 KIAA1328 KIF6 KLLN KLRD1 KSR2 LCMT2 LIPH LMOD3
LPIN3 LRMDA LRRC36 LRRC69 LRRC74B LRTM1 LYPD4 LYPD5 MACC1 MARCKSL1P2 MARVELD2 MARVELD3 MAS1 MAVS MBNL2 ME2 MED19 MIX23 MIXL1 MLLT3 MMAB MOGAT3 MTATP6P2 MTCO1P2 MTCYBP18
MTHFD2P1 MYO15A NAALADL2 NABP1 NDUFV3 NEGR1 NEK8 NEUROD1 NEUROD2 NIFKP4 NOG NOTCH4 NOVA2 NPFFR1 NTNG1 NUGGC OLA1P3 ONECUT3 OTUD7B PAQR7 PCDHA5 PCDHB1 PCDHGA6 PCNX2 PDE11A
PDGFA PDZD2 PDZD7 PGBD4 PHC3 PIAS2 PKD1L2 PLA2R1 PLAG1 PLD5 PLEKHA3 POU2F3 PPARA PPM1K PRSS27 PTGR3 PTPN3 PTPRB RAB12 RGS12 RHD RIC3 RILPL1 RIMS2 RNF122
RNF150 RNF152 RNF168 RP11-10O17.1 RP11-111M22.2 RP11-113I24.1 RP11-153M7.3 RP11-154D6.2 RP11-179A10.2 RP11-229P13.2 RP11-24B13.2 RP11-290O12.1 RP11-307A17.2 RP11-324H7.1 RP11-354K4.1 RP11-358L22.2 RP11-473P24.2 RP11-484L7.1 RP11-617J18.1 RP11-628J14.1 RP11-694O4.1 RP11-93O17.2 RP13-93L13.2 RP3-499B10.3 RP4-569D19.5
RP5-1000K24.2 RP5-928E24.4 RPGRIP1 RPL32P3 RPS6KA6 RPSAP48 RSKR SCAND2P SCIN SCLY SCYL3 SFI1 SHE SHOX SHROOM4 SIX3 SLC25A16 SLC25A45 SLC25A48 SLC26A8 SLC2A4 SLC3A1 SLC60A2P1 SLITRK4 SLITRK5
SPATA17 SPATA4 STPG1 SUZ12P1 SYTL4 TACC2 TCAF2 THRB TMEM106B TMEM212 TMEM213 TNFSF13B TNRC6B TPH1 TRAF3IP2 TRIM41 TRIM72 TRIM73 TTC28 TTC39B TTC7B TTPA TTPAL U2AF1L4 UBTFL9
USP8 VDAC1P8 VLDLR VRK3 WIPF3 WTIP YIPF4 Z97634.3 ZBTB20 ZBTB25 ZBTB8A ZC3H6 ZC3H8 ZNF26 ZNF264 ZNF302 ZNF333 ZNF37BP ZNF414 ZNF483 ZNF527 ZNF665 ZNF70 ZNG1C
